# dense core granule membrane

Organism: Homo sapiens
Source: Harmonizome dataset COMPARTMENTS Text-mining Protein Localization Evidence Scores
Set type: cellular component
Association: protein-cellular component associations from automated text-mining of biomedical literature
Measurement: association by text-mining

The lipid bilayer surrounding a dense core granule. (Gene Ontology, GO_0032127)

Genes (9):
RPH3A, RAB27A, STXBP1, STX1A, PSEN1, SYN1, NPS, STX6, SYP
